Organism: Homo sapiens
Source: DisGeNET, all sources
Class: Neoplastic Process

Score 0.3 or more (33):
VEGFA ALK CCND1 CDK4 CDKN2A CYP2C9 DAPK1 HRAS IL2 ITGB2 MGMT PCNA PON1 PTCH1 RELA S100B SMO SOD2 SOX2 SPP1 TGFBR2 TGM2 IQGAP1 YAP1 IQGAP2
SIRT1 FJX1 EML4 DLL1 DTX2 AMOT HES5 NRARP

Score 0.1 to 0.3 (1):
TP53

Score below 0.1, mostly text-mined (7):
- ATRX (ATRX chromatin remodeler)
- EGFR (epidermal growth factor receptor)
- GABPA (GA binding protein transcription factor subunit alpha)
- GJA1 (gap junction protein alpha 1)
- NFE2L2 (NFE2 like bZIP transcription factor 2)
- ABCB1 (ATP binding cassette subfamily B member 1)
- FUBP1 (far upstream element binding protein 1)

Disease: Primary malignant neoplasm of brain
UMLS: C0750979
